Organism: Mus musculus
Source: MSigDB 2026.2.Mm, GO biological process

Members (21):
Htr2c, Drd4, Htr1d, Hrh1, Gnai1, Gna11, Htr1a, Plcb3, Gnaq, Htr7, Htr4, Gnao1, Gnaz, Htr2a, Oxgr1, Htr5b, Htr1b, Htr5a, Htr6, Htr1f, Htr2b

Gene list: GOBP_G_PROTEIN_COUPLED_SEROTONIN_RECEPTOR_SIGNALING_PATHWAY
G protein-coupled serotonin receptor signaling pathway
Exact source: GO:0098664
